# entrainment of circadian clock (GO:0009649)

Organism: Mus musculus
Source: miEAA, GO Annotations indirect mature

microRNAs (14):
- mmu-miR-17-5p
- mmu-miR-181a-5p
- mmu-miR-1953
- mmu-miR-206-3p
- mmu-miR-219a-5p
- mmu-miR-340-5p
- mmu-miR-344d-3p
- mmu-miR-344e-3p
- mmu-miR-362-5p
- mmu-miR-410-3p
- mmu-miR-466f-3p
- mmu-miR-466l-3p
- mmu-miR-467f
- mmu-miR-669f-3p
